Organism: Saccharomyces cerevisiae S288C
Source: Gene Ontology annotations
Aspect: biological process
Evidence codes: IDA direct assay; IEA electronic annotation; IMP mutant phenotype

Genes annotated directly (1):
- CHO1 (CDP-diacylglycerol-serine O-phosphatidyltransferase): involved in, IMP PMID:3031455; IDA PMID:6088519; IMP PMID:6988386; IEA

GO term: phosphatidylserine biosynthetic process
The chemical reactions and pathways resulting in the formation of phosphatidylserines, any of a class of glycerophospholipids in which the phosphatidyl group is esterified to the hydroxyl group of L-serine.
Identifier: GO:0006659
Synonyms: phosphatidylserine anabolism; phosphatidylserine biosynthesis; phosphatidylserine formation; phosphatidylserine synthesis
Parent terms: is a phosphatidylserine metabolic process; is a modified amino acid biosynthetic process; is a glycerophospholipid biosynthetic process
